regulation of cell fate specification (GO:0042659)
Caenorhabditis elegans, WormEnrichr library GO Biological Process GeneRIF

Set type: genes linked to the term through PubMed papers that mention both

Genes (86):
bar-1, cam-1, cdc-42, cdk-2, ceh-14, ceh-20, ceh-30, ceh-34, che-1, cwn-1, cye-1, daf-16, egl-13, egl-17, egl-18, egl-20, egl-26, egl-43, elt-1, elt-3, elt-6, eps-8, fbf-1, fbf-2, fog-1,
fog-3, fos-1, fozi-1, gld-1, glp-1, hbl-1, hda-1, hlh-17, hlh-2, hmr-1, htas-1, lag-1, let-23, let-381, lin-1, lin-12, lin-15A, lin-18, lin-2, lin-26, lin-3, lin-39, lin-56, lsy-22, mab-5,
med-1, med-2, met-1, met-2, mett-10, mex-3, mex-5, mir-61, mls-1, mls-2, mom-2, mom-5, ndk-1, neg-1, nfyb-1, nfyc-1, nhr-25, oma-1, osm-11, pal-1, pie-1, plr-1, pop-1, pos-1, puf-8,
rom-1, sax-7, sem-2, sem-4, skn-1, tbx-2, tbx-35, ttx-1, unc-37, unc-62, vab-23
